# mitotic cytokinesis checkpoint signaling

Organism: Xenopus tropicalis
Source: Gene Ontology annotations
Aspect: biological process
Evidence codes: IBA biological aspect of ancestor; ISS sequence or structural similarity

A signaling process that contributes to a mitotic cell cycle checkpoint that detects a defect in cytokinesis and prevents further rounds of nuclear division until cytokinesis is completed.

Genes annotated directly (2):
- aurkb (aurora kinase B): acts upstream of or within, ISS
- zfyve19 (zinc finger FYVE domain containing 19): involved in, IBA

Identifier: GO:0044878
Synonyms: mitotic cytokinesis checkpoint; signal transduction involved in mitotic cytokinesis checkpoint; signaling pathway involved in mitotic cytokinesis checkpoint; signalling cascade involved in mitotic cytokinesis checkpoint
Parent terms: is a mitotic cell cycle checkpoint signaling; is a negative regulation of G2/M transition of mitotic cell cycle
